Organism: Homo sapiens
Source: Harmonizome dataset NURSA Protein-Protein Interactions
Set type: interacting protein
Association: protein-protein associations by co-occurrence of proteins in complexes recovered using IP-MS
Measurement: protein complex by immuno-precipitation followed by mass spectrometry

Genes (1):
SNRPF

Gene set: NOP10
NOP10 ribonucleoprotein. This gene is a member of the H/ACA snoRNPs (small nucleolar ribonucleoproteins) gene family. snoRNPs are involved in various aspects of rRNA processing and modification and have been classified into two families: C/D and H/ACA. The H/ACA snoRNPs also include the DKC1, NOLA1 and NOLA2 proteins. These four H/ACA snoRNP proteins localize to the dense fibrillar components of nucleoli and to coiled (Cajal) bodies in the nucleus. Both 18S rRNA production and rRNA pseudouridylation are impaired if any one of the four proteins is depleted. The four H/ACA snoRNP proteins are also components of the telomerase complex. This gene encodes a protein related to Saccharomyces cerevisiae Nop10p. [provided by RefSeq, Jul 2008] (NCBI Entrez Gene Database, 55505)
Link: http://www.ncbi.nlm.nih.gov/gene/55505
